Organism: Homo sapiens
Source: ChEA3 tissue library, colon
Content: genes co-expressed with the factor in samples of this tissue

Co-expressed genes (300):
ADH5P4, KRT18P2, ST13P10, RPL7P29, RP11-548K12.1, KRT18P45, GGTLC2, PRDX3P4, TIMCCP1, VDAC1P2, AC105052.1, GGTLC1, ZNF730, MS4A3, VDAC1P6, RPS20P21, RPL10L, NPFFR2, DRC5, HNRNPA1P37, IGKV2D-23, AC103563.2, AC092646.1, RPS11P7, HMGCLL1,
FDPSP8, GABRG1, CH17-60O17.4, LONRF2P2, FSCB, MAN1A2P1, AC136352.2, OR4K15, OR4P1P, PRELID3BP5, TUBAP1, RP11-140I16.2, OR56A4, RP11-960H2.1, FTLP19, RP4-725G10.3, RP11-1110J8.1, RP11-552J9.9, CSNK1A1P3, OR10B1P, BOLA3P2, AL138479.3, DEFA9P, DEFB123, RP11-780M14.1,
OR4N5, SRIP3, ATP1B3P1, SEC11B, AC009541.1, OR4A21P, AC068538.2, C1QBPP1, RP11-451O13.1, AC013467.1, RP11-145A3.4, RP1-102G20.4, MICOS10P2, AC012354.8, RP11-583F24.5, OR2T33, RP13-13A3.1, CIR1P1, WBP1LP1, KHDC1P1, CTD-2557P19.4, AC144838.3, RP11-744H18.1, TRBV11-3, RP11-294C11.8,
ST13P5, MIOXP1, RP11-90D4.4, IGKV1D-22, TUBB8P10, CYP2T3P, RP11-101E19.8, AL161905.1, FHP1, IGHV1OR15-6, ANKRD35, CTD-2528L19.3, ZNF859P, BAK1P1, DAP3P1, RP11-374M1.10, SNRPGP10, RP11-521A24.1, RP11-347H15.5, AC018880.1, DASS-161H22.6, SFTPC, RP11-266L9.4, OR7E125P, NAA11,
HNRNPA1P1, AC019185.2, OPN4, TRBV11-1, TMEFF2, DUX4, NPM1P17, RP11-262D11.2, HNRNPA1P51, AC092638.1, CCT4P2, AK4P6, RP11-231I13.2, RP11-27M5.1, RP11-360O19.5, TRDV1, OR6K1P, RP11-248J23.7, ZNF214, TPT1P1, RP11-507E23.1, RPL12P6, HSPE1P8, CH17-128G5.1, IGLV11-55,
RP11-56M3.1, RP4-796I17.5, CYB5D2, RPS3AP4, ZNF603P, RP11-554D14.4, CH17-262O2.1, RP11-351I21.6, RP11-486O13.5, SFTPA1, PHOX2A, CTC-523E23.10, TMEM60, OR2AT1P, GGT2P, CEBPE, AC079807.3, FKBP4P6, CMTM5, CLPS, NHLRC1, HSPE1P2, AD000671.6, IGKV1OR2-6, SCGB3A1,
RP4-801G22.2, RPL17P43, C10orf88, CTC-493P15.2, RPL31P58, RPS26P34, FTLP8, NHP2P2, RP11-588L15.1, PIH1D2, SMARCE1P6, RP11-211N8.6, RP11-201K10.3, ABCG4, DEMA1, CTA-215D11.4, RPL5P6, HNRNPKP3, IGKV2OR2-2, IGKV2OR2-8, ETV2, ZNF729, TAS2R5, RP11-54F2.1, TPM3P2,
SPO11, FRG2C, AC016734.2, RMND5B, MEP1AP4, RPS24P8, CRADD, GPRASP2, IGSF11, RPS2P55, AC007908.1, IGHV7-27, AC080125.1, HYAL3, YWHAEP1, FMO6P, RP11-293A21.2, VTI1BP1, RSL24D1P9, HNRNPKP4, USP29, METTL18, RP11-104C4.6, KRT2, IGKV2OR22-3,
COX5BP6, C2orf42, EEF1AKMT1, RPS12P21, RP11-22C11.1, TEX11, CIAO2AP2, RP1-144F13.4, WFDC6, FMC1, RPL12P42, NEK2P4, MTCO1P46, DAMA-236L13.20, RP11-24C14.1, IGLVI-56, IGHV1-68, CHRNE, RPS2P52, BMPR1AP1, MTND2P31, RP11-176H8.3, RP11-79P5.3, RP11-452D2.2, RP11-43D4.2,
ADPRM, ADAD2, NPAP1P4, RP11-384B12.2, OR7E59P, RPL26P19, CLK2P1, CTD-2315A10.2, IPMKP1, TIGD4, MAG, SERBP1P6, KRTAP13-2, AC007389.2, KRT16P6, RPS6P25, WDSUB1, GGT4P, IL13, AC069368.3, PPP2R3C, RP3-375P9.2, LNP1, PIERCE2, RP11-846F4.6,
PKMP1, FTLP15, AC074121.4, DAP3P2, RPS15AP24, ANAPC15, OR7E55P, KRT18P46, CSNK1A1L, CTD-2158P22.4, AADACL3, KLKP1, RP11-23E10.4, RP11-745I13.1, RP11-97C18.1, RP1-172N19.4, CCKAR, MTND1P20, RPL30P12, RAB4B-EGLN2, AC007790.4, CH17-53B9.2, ARF4P3, AF277315.13, MAPRE1P3,
AC010492.5, EIF1P5, VPS35L, CTD-2313J17.3, RPL23AP73, AC010240.3, RP4-607J2.1, AC016700.4, AC016716.1, RP5-996D20.3, COX6CP6, CHCHD2P7, RP1-136J15.5, ZNF691, RPL35AP15, RP11-158I3.1, SUMO2P20, RPS4XP10, RP11-1149M3.2, GYG1P1, RP11-272G22.3, RPL26P31, KNOP1P4, RP3-422G23.4, RWDD2B

Transcription factor: ZNF287 (zinc finger protein 287)
